Organism: Arabidopsis thaliana
Source: Gene Ontology annotations
Aspect: biological process
Evidence codes: IBA biological aspect of ancestor; IEA electronic annotation; IMP mutant phenotype

Genes annotated directly (8):
- KEA2 (K+ efflux antiporter 2): involved in, IMP (occurs in chloroplast stroma; happens during response to absence of light) PMID:33111995; IEA
- KEA1 (K+ efflux antiporter 1): involved in, IMP (occurs in chloroplast stroma; occurs in chloroplast stroma; happens during response to absence of light) PMID:33111995; IEA
- CHX15 (cation/hydrogen exchanger 15): acts upstream of or within, IMP PMID:21795714 | involved in, IBA; IEA
- CHX17 (cation/H+ exchanger 17): acts upstream of or within, IMP PMID:21795714 | involved in, IBA; IEA
- CHX16 (cation/H+ exchanger 16): acts upstream of or within, IMP PMID:21795714 | involved in, IBA; IEA
- CHX19 (cation/H+ exchanger 19): acts upstream of or within, IMP PMID:21795714 | involved in, IBA; IEA
- CHX18 (cation/H+ exchanger 18): acts upstream of or within, IMP PMID:21795714 | involved in, IBA; IEA
- CHX20 (cation/H+ exchanger 20): acts upstream of or within, IMP PMID:21795714 | involved in, IBA; IEA

Genes annotated directly: involved in, IBA (22):
ATCHX1, ATCHX13, ATCHX5, ATCHX7, ATCHX8, CHX10, CHX11, CHX12, CHX14, CHX2, CHX21, CHX23, CHX24, CHX25, CHX26, CHX27, chx28, CHX3, CHX4, CHX6A, CHX6B, CHX9

Genes annotated directly: involved in, IEA (6):
NHX1, NHX2, NHX3, NHX4, NHX5, NHX6

Further genes annotated to more specific terms (30):
AHA10, AT1G20770, AT3G28710, AT3G28715, AT3G42050, AT3G58730, AT4G11730, AT4G31040, cemA, HA1, HA11, HA2, HA3, HA4, HA5, HA6, HA7, HA8, HA9, NHX8, PAT2, PSY1R, SOS1, TDT, VAB1,
VAB2, VAB3, VHA-A1, VHA-A2, VHA-A3

GO term: regulation of pH
Any process involved in the maintenance of an internal equilibrium of hydrogen ions, thereby modulating the internal pH, within an organism or cell.
Identifier: GO:0006885
Synonyms: hydrogen ion homeostasis
Parent terms: is a monoatomic cation homeostasis; is a biological regulation
Child terms with annotated genes: pH reduction (1); regulation of intracellular pH (35)
